# regulation of histone deacetylation (GO:0031063)

Organism: Drosophila melanogaster
Source: FlyEnrichr library GO Biological Process GeneRIF
Set type: genes linked to the term through PubMed papers that mention both

Genes (16):
- Lsd-1 (Lipid storage droplet-1)
- HDAC1 (Histone deacetylase 1)
- CBP (sarcoplasmic calcium-binding protein)
- Nap1 (Nucleosome assembly protein 1)
- HDAC3 (Histone deacetylase 3)
- Kdm5 (Lysine demethylase 5)
- Kdm4A (Lysine demethylase 4A)
- asf1 (anti-silencing factor 1)
- 192347
- Sin3A (Sin3A)
- Jra (Jun-related antigen)
- Pc (Polycomb)
- Sirt1 (Sirtuin 1)
- Pi3K92E (Phosphatidylinositol 3-kinase 92E)
- trx (trithorax)
- N (Notch)
